Organism: Homo sapiens
Source: Harmonizome dataset DisGeNET Gene-Phenotype Associations
Set type: phenotype
Association: gene-phenotype associations curated from genetic association studies
Measurement: genetic association by data aggregation from genome-wide association and other genetic association studies

Genes (9):
- ACADS (acyl-CoA dehydrogenase short chain)
- BEST1 (bestrophin 1)
- CAD (carbamoyl-phosphate synthetase 2, aspartate transcarbamylase, and dihydroorotase)
- DES (desmin)
- DMD (dystrophin)
- GYG1 (glycogenin 1)
- SGCD (sarcoglycan delta)
- SMUG1 (single-strand-selective monofunctional uracil-DNA glycosylase 1)
- TTR (transthyretin)

Gene set: Cardiac Symptom
Link: https://www.disgenet.org/browser/0/1/0/C0741933
